# sporadic breast cancer

Organism: Rattus norvegicus
Source: Rat Genome Database disease ontology annotations
Evidence codes: ISO sequence orthology

A breast carcinoma that occurs in people who do not have a family history of that cancer or an inherited change in their DNA that would increase their risk for that cancer.

Genes annotated directly (4):
- Esr1 (estrogen receptor 1): ISO PMID:17932744
- Mlh1 (mutL homolog 1): ISO PMID:12173039
- Phb1 (prohibitin 1): ISO PMID:1540973
- Pten (phosphatase and tensin homolog): ISO PMID:15287024

Shown not to apply (2):
- Esr1 : no association, ISO PMID:17904846
- Mthfr (methylenetetrahydrofolate reductase): no association, ISO PMID:28330681

Identifier: DOID:8029
Parent terms: is a breast carcinoma
